Compound: ULOTARONT
Species: Homo sapiens
Database: Probes & Drugs

Targets (4):
- TAAR1 (trace amine associated receptor 1): agonist; biochemical pActivity 6.85; cellular pActivity 7.68
- HTR1A (5-hydroxytryptamine receptor 1A): agonist; biochemical pActivity 5.64; cellular pActivity 4.72; drug target
- HTR7 (5-hydroxytryptamine receptor 7): cellular pActivity 6.23
- DRD2 (dopamine receptor D2): biochemical pActivity 4.81
